HOXA11 (homeobox A11)
Homo sapiens, ChEA3 tissue library, hematopoietic

Content: genes co-expressed with the factor in samples of this tissue

Co-expressed genes (300):
IRX3 FOXD4 LPL ADGRA2 HOMER3 STAC3 MAP1LC3A CLEC11A HOXA10 TP53INP2 CT45A3 PLPPR3 HOXA13 APOC4-APOC2 OSBPL5 AGT RP11-201K10.3 CACNA2D4 CD70 CTSG AK2 GOLGA8N TSKS ARTN MAN2B1
INPPL1 SIRPB3P IRX5 NCR2 SLC75A1 CARD9 GAA COL9A2 SLC38A10 ZNF503 HOXA9 TMEM102 ITGA7 CES1 RP11-261B23.1 PLD3 LMNA CT45A5 SLC38A12 MEF2D PRLR PPP1R27 GOLGA8J AC055876.1 TBC1D9B
CORO1B HOXA6 FLNA HDAC10 CFD GRN GOLGA8S RFX8 CLSTN2 DMXL2 PCSK4 FSCN1P1 PLPPR2 QSOX1 HOXA5 CEBPA GPR25 U2AF2 GOLGA8M CLCN7 HNRNPL CDC50A EIF4A1 VIM SRGN
TMEM132E PGAM1 CT45A7 SDF4 ACADVL PLD4 KRT23 ENTR1P2 ARHGEF10L DGKZ FOSL2 LRFN4 SCRIB P4HB EMB DUSP5P1 RP11-5A19.5 ACTN4 DPP7 AKT1 FIGNL2 GJD3 LTB4R2 RP11-578F21.10 RNH1
PRDM8 HMX2 WNT6 RP3-431A14.4 GPC4 ELF4 CENPB SYMPK KIFC2 EEF2 SLC52A2 CELSR3 RXFP2 UNC93B1 NOP9 GOLGA2P3Y FES CCL1 LRCH4 CHD3 ST3GAL3 RRP12 PTBP1 SSH3 MKX
TELO2 CLTCL1 ZNF219 ANAPC2 SLC26A1 PIWIL4 RET SSBP4 GOLGA8Q ABHD17A MICAL1 AHNAK LTC4S PLXNB2 APH1A CCDC88B KIRREL2 SPATA2L TRBV8-2 RP4-673D20.4 LAMP5 LGALS1 NEURL4 LPCAT1 RP11-578F21.6
SUN2 ABCD1 JUN FBXL19 MYADM PPP6R1 VAT1 TMEM259 ARHGAP4 RP5-991C6.2 MID1IP1 TMEM170B ZNF768 ARHGAP45 PTPRN2 CCL23 ATRN CLASRP IRS2 NPEPL1 BMI1 APOC2 KCNAB2 HNRNPUL1 LAMP1
DDX39B GRK2 ACAP3 IL31RA BTBD2 CPSF1 OS9 TPP1 HNRNPLP2 ARHGAP33 KIAA0930 ATP13A1 GANAB NXF3 FRAT1 PRSS36 RPS6KA4 PARVG RP1-20I3.3 HMG20B MFSD1 OR7E115P CHPF2 RAB44 TMEM164
PLXNB1 SIRPA BCL2L10 ARHGEF1 NUP210 PRR12 USP19 RP11-506K19.1 LRRC24 NKD2 RALY APLP2 CD4 ATF6B ARHGDIA SEC61A1 RAB5C LENG8 KNOP1P1 CCAR2 MS4A6E RP11-958N24.1 FOSB ZNF598 BAG6
ZBTB12 STING1 MBD6 MYO1G RHBDL3 AIFM3 RAB35 CACNA2D3 NCOR2 NELFB PPP1R9B KLF16 TRAF7 AP5B1 ATXN7L3 WASH5P FOXC1 KLHL17 MYO15B PPP1R12C SLC4A11 SEMA3G ACTG1 FOXP4 RP11-1212A22.1
DLG4 NDOR1 SRRM2 MBNL1 ERF DCAF15 CAPN15 SENP3 PRRC2A CTD-3214H19.16 TYK2 CYBA CTSZ ACTR2 SDC2 APOBR DAZAP1 TOP1MT SF3A2 WNT10B GMIP CAPN1 ST3GAL4 FAAP100 LMF2
PRL AJM1 EIF4H NPHP4 NOMO2 BARX1 MLLT1 HSF1 MVB12B SH3BP1 BLTP2 BOP1 SCUBE1 STAT6 RPS24 ZBTB33 SCPEP1 RPL10A PNPLA2 PARP10 FLII PKD1P1 SRRT ARHGEF2 MRC2
